Disease: Decreased drug resistance
Species: Homo sapiens
Database: DisGeNET, all sources
UMLS: C0521858
Class: Disease or Syndrome

Score below 0.1, mostly text-mined (15):
BCL2, GTF2H1, LMNA, MMP1, NFE2L2, MAP2K1, PPP1R11, TNF, TNFSF10, SQSTM1, CLDN1, KHDRBS1, NUP62, DCTN4, MSI2
